Regulator: RAD54B (RAD54 homolog B)
Species: Homo sapiens
Database: RegNetwork

Targets (14):
- RAD54B (RAD54 homolog B)
- CCDC33 (coiled-coil domain containing 33)
- PSMA1 (proteasome 20S subunit alpha 1)
- GORASP2 (golgi reassembly stacking protein 2)
- RAD51 (RAD51 recombinase)
- ZNF580 (zinc finger protein 580)
- DYRK2 (dual specificity tyrosine phosphorylation regulated kinase 2)
- CSNK1E (casein kinase 1 epsilon)
- CDC23 (cell division cycle 23)
- LNX1 (ligand of numb-protein X 1)
- TRAPPC6A (trafficking protein particle complex subunit 6A)
- UBE2I (ubiquitin conjugating enzyme E2 I)
- RIBC2 (RIB43A domain with coiled-coils 2)
- DMC1 (DNA meiotic recombinase 1)
